Organism: Homo sapiens
Source: miEAA, MNDR precursor

microRNAs (415):
hsa-let-7b, hsa-let-7c, hsa-let-7d, hsa-let-7e, hsa-let-7g, hsa-let-7i, hsa-mir-100, hsa-mir-106a, hsa-mir-106b, hsa-mir-107, hsa-mir-10a, hsa-mir-10b, hsa-mir-1179, hsa-mir-1180, hsa-mir-1181, hsa-mir-1183, hsa-mir-1202, hsa-mir-1207, hsa-mir-122, hsa-mir-1224, hsa-mir-1227, hsa-mir-1228, hsa-mir-1229, hsa-mir-1231, hsa-mir-1234,
hsa-mir-1236, hsa-mir-1245a, hsa-mir-1245b, hsa-mir-1246, hsa-mir-1247, hsa-mir-1249, hsa-mir-1256, hsa-mir-1258, hsa-mir-125a, hsa-mir-126, hsa-mir-1260a, hsa-mir-1266, hsa-mir-127, hsa-mir-1271, hsa-mir-1273c, hsa-mir-1275, hsa-mir-1286, hsa-mir-1287, hsa-mir-1290, hsa-mir-1293, hsa-mir-1296, hsa-mir-1297, hsa-mir-1299, hsa-mir-1301, hsa-mir-1303,
hsa-mir-1305, hsa-mir-130a, hsa-mir-130b, hsa-mir-132, hsa-mir-1322, hsa-mir-1323, hsa-mir-133b, hsa-mir-134, hsa-mir-135b, hsa-mir-136, hsa-mir-137, hsa-mir-139, hsa-mir-140, hsa-mir-141, hsa-mir-142, hsa-mir-143, hsa-mir-144, hsa-mir-145, hsa-mir-1469, hsa-mir-146a, hsa-mir-146b, hsa-mir-1471, hsa-mir-147a, hsa-mir-147b, hsa-mir-148a,
hsa-mir-148b, hsa-mir-149, hsa-mir-150, hsa-mir-151a, hsa-mir-151b, hsa-mir-152, hsa-mir-154, hsa-mir-155, hsa-mir-15a, hsa-mir-15b, hsa-mir-17, hsa-mir-181c, hsa-mir-181d, hsa-mir-182, hsa-mir-1827, hsa-mir-183, hsa-mir-184, hsa-mir-185, hsa-mir-186, hsa-mir-187, hsa-mir-188, hsa-mir-18a, hsa-mir-18b, hsa-mir-1909, hsa-mir-190a,
hsa-mir-190b, hsa-mir-191, hsa-mir-1915, hsa-mir-192, hsa-mir-193a, hsa-mir-193b, hsa-mir-195, hsa-mir-196b, hsa-mir-197, hsa-mir-198, hsa-mir-199b, hsa-mir-19a, hsa-mir-200a, hsa-mir-200b, hsa-mir-200c, hsa-mir-202, hsa-mir-204, hsa-mir-205, hsa-mir-206, hsa-mir-208a, hsa-mir-208b, hsa-mir-20a, hsa-mir-20b, hsa-mir-21, hsa-mir-210,
hsa-mir-211, hsa-mir-2110, hsa-mir-212, hsa-mir-214, hsa-mir-215, hsa-mir-216a, hsa-mir-216b, hsa-mir-217, hsa-mir-22, hsa-mir-221, hsa-mir-222, hsa-mir-223, hsa-mir-224, hsa-mir-2355, hsa-mir-23a, hsa-mir-23b, hsa-mir-25, hsa-mir-26b, hsa-mir-27a, hsa-mir-27b, hsa-mir-28, hsa-mir-2861, hsa-mir-296, hsa-mir-297, hsa-mir-298,
hsa-mir-299, hsa-mir-29a, hsa-mir-29c, hsa-mir-300, hsa-mir-301a, hsa-mir-301b, hsa-mir-302a, hsa-mir-302b, hsa-mir-302c, hsa-mir-302d, hsa-mir-302e, hsa-mir-302f, hsa-mir-30a, hsa-mir-30b, hsa-mir-30d, hsa-mir-30e, hsa-mir-31, hsa-mir-3148, hsa-mir-3151, hsa-mir-3163, hsa-mir-3186, hsa-mir-3196, hsa-mir-32, hsa-mir-320a, hsa-mir-320e,
hsa-mir-323a, hsa-mir-323b, hsa-mir-324, hsa-mir-325, hsa-mir-326, hsa-mir-328, hsa-mir-330, hsa-mir-331, hsa-mir-335, hsa-mir-337, hsa-mir-338, hsa-mir-339, hsa-mir-33a, hsa-mir-33b, hsa-mir-340, hsa-mir-342, hsa-mir-345, hsa-mir-346, hsa-mir-34a, hsa-mir-34b, hsa-mir-34c, hsa-mir-361, hsa-mir-362, hsa-mir-363, hsa-mir-365a,
hsa-mir-365b, hsa-mir-367, hsa-mir-369, hsa-mir-370, hsa-mir-371a, hsa-mir-372, hsa-mir-373, hsa-mir-374a, hsa-mir-374b, hsa-mir-375, hsa-mir-376b, hsa-mir-376c, hsa-mir-377, hsa-mir-378a, hsa-mir-378b, hsa-mir-378c, hsa-mir-378e, hsa-mir-378f, hsa-mir-378g, hsa-mir-378h, hsa-mir-378i, hsa-mir-379, hsa-mir-381, hsa-mir-382, hsa-mir-383,
hsa-mir-384, hsa-mir-3940, hsa-mir-409, hsa-mir-410, hsa-mir-411, hsa-mir-421, hsa-mir-422a, hsa-mir-423, hsa-mir-424, hsa-mir-425, hsa-mir-4257, hsa-mir-429, hsa-mir-4306, hsa-mir-431, hsa-mir-432, hsa-mir-433, hsa-mir-448, hsa-mir-449a, hsa-mir-449b, hsa-mir-449c, hsa-mir-450b, hsa-mir-451a, hsa-mir-451b, hsa-mir-452, hsa-mir-454,
hsa-mir-455, hsa-mir-483, hsa-mir-484, hsa-mir-485, hsa-mir-487a, hsa-mir-487b, hsa-mir-488, hsa-mir-489, hsa-mir-490, hsa-mir-491, hsa-mir-492, hsa-mir-493, hsa-mir-494, hsa-mir-495, hsa-mir-497, hsa-mir-498, hsa-mir-499a, hsa-mir-499b, hsa-mir-500a, hsa-mir-500b, hsa-mir-501, hsa-mir-502, hsa-mir-503, hsa-mir-504, hsa-mir-505,
hsa-mir-506, hsa-mir-507, hsa-mir-508, hsa-mir-510, hsa-mir-511, hsa-mir-513b, hsa-mir-513c, hsa-mir-517a, hsa-mir-517c, hsa-mir-518b, hsa-mir-518c, hsa-mir-518e, hsa-mir-518f, hsa-mir-519b, hsa-mir-519c, hsa-mir-519d, hsa-mir-519e, hsa-mir-520a, hsa-mir-520b, hsa-mir-520c, hsa-mir-520d, hsa-mir-520e, hsa-mir-520f, hsa-mir-520g, hsa-mir-520h,
hsa-mir-522, hsa-mir-523, hsa-mir-524, hsa-mir-525, hsa-mir-526b, hsa-mir-527, hsa-mir-532, hsa-mir-539, hsa-mir-542, hsa-mir-544a, hsa-mir-544b, hsa-mir-545, hsa-mir-548b, hsa-mir-548c, hsa-mir-551a, hsa-mir-552, hsa-mir-557, hsa-mir-561, hsa-mir-564, hsa-mir-567, hsa-mir-569, hsa-mir-570, hsa-mir-571, hsa-mir-572, hsa-mir-574,
hsa-mir-575, hsa-mir-577, hsa-mir-582, hsa-mir-583, hsa-mir-584, hsa-mir-589, hsa-mir-590, hsa-mir-591, hsa-mir-592, hsa-mir-593, hsa-mir-595, hsa-mir-596, hsa-mir-598, hsa-mir-599, hsa-mir-600, hsa-mir-601, hsa-mir-602, hsa-mir-603, hsa-mir-605, hsa-mir-608, hsa-mir-610, hsa-mir-611, hsa-mir-612, hsa-mir-614, hsa-mir-615,
hsa-mir-616, hsa-mir-617, hsa-mir-619, hsa-mir-621, hsa-mir-622, hsa-mir-624, hsa-mir-625, hsa-mir-627, hsa-mir-628, hsa-mir-629, hsa-mir-630, hsa-mir-632, hsa-mir-633, hsa-mir-635, hsa-mir-636, hsa-mir-637, hsa-mir-638, hsa-mir-640, hsa-mir-641, hsa-mir-642a, hsa-mir-642b, hsa-mir-646, hsa-mir-647, hsa-mir-648, hsa-mir-650,
hsa-mir-652, hsa-mir-654, hsa-mir-655, hsa-mir-657, hsa-mir-658, hsa-mir-659, hsa-mir-660, hsa-mir-661, hsa-mir-662, hsa-mir-663a, hsa-mir-663b, hsa-mir-668, hsa-mir-671, hsa-mir-675, hsa-mir-708, hsa-mir-711, hsa-mir-718, hsa-mir-744, hsa-mir-758, hsa-mir-760, hsa-mir-765, hsa-mir-766, hsa-mir-767, hsa-mir-769, hsa-mir-873,
hsa-mir-874, hsa-mir-885, hsa-mir-922, hsa-mir-92b, hsa-mir-93, hsa-mir-933, hsa-mir-935, hsa-mir-938, hsa-mir-942, hsa-mir-944, hsa-mir-95, hsa-mir-96, hsa-mir-98, hsa-mir-99a, hsa-mir-99b

microRNA set: Lupus nephritis
